# asymmetric Golgi ribbon formation (GO:0090164)

Organism: Mus musculus
Source: miEAA, GO Annotations indirect mature

microRNAs (3):
- mmu-miR-324-3p
- mmu-miR-340-5p
- mmu-miR-9-5p
